Doxepin H1-Antihistamine Action
Homo sapiens, PathWhiz, Enrichment Map gene sets

Identifier: PW060816

Genes (8):
GNAQ GNB1 GNG2 HRH1 ITPR1 NFKB1 PLCB1 PRKCB
